urea cycle and metabolism of amino groups
Homo sapiens, Harmonizome dataset KEGG Pathways

Set type: pathway
Association: protein-pathway associations from curated pathways
Measurement: association by literature curation

Genes (28):
ACY1, AGMAT, ALDH18A1, ALDH1A3, ALDH1B1, ALDH2, ALDH3A1, ALDH3A2, ALDH7A1, ALDH9A1, AMD1, AOC2, AOC3, ARG1, ARG2, ASL, ASS1, CPS1, GATM, MAOA, MAOB, NAGS, ODC1, OTC, SAT1,
SAT2, SMS, SRM
